Organism: Homo sapiens
Source: Harmonizome dataset TargetScan Predicted Conserved microRNA Targets
Set type: microRNA
Association: target gene-microRNA associations predicted using conserved miRNA seed sequences
Measurement: association by computational motif search

Genes (16):
KANSL1, TBR1, CACNG7, PKNOX1, QKI, ITPRIP, POU2F2, CELSR2, SLC35F5, IRX1, MSI1, AAK1, DYNLL2, KAT7, CREBRF, AGAP2

Gene set: hsa-miR-639
microRNA 639. microRNAs (miRNAs) are short (20-24 nt) non-coding RNAs that are involved in post-transcriptional regulation of gene expression in multicellular organisms by affecting both the stability and translation of mRNAs. miRNAs are transcribed by RNA polymerase II as part of capped and polyadenylated primary transcripts (pri-miRNAs) that can be either protein-coding or non-coding. The primary transcript is cleaved by the Drosha ribonuclease III enzyme to produce an approximately 70-nt stem-loop precursor miRNA (pre-miRNA), which is further cleaved by the cytoplasmic Dicer ribonuclease to generate the mature miRNA and antisense miRNA star (miRNA*) products. The mature miRNA is incorporated into a RNA-induced silencing complex (RISC), which recognizes target mRNAs through imperfect base pairing with the miRNA and most commonly results in translational inhibition or destabilization of the target mRNA. The RefSeq represents the predicted microRNA stem-loop. [provided by RefSeq, Sep 2009] (NCBI Entrez Gene Database, 693224)
Link: http://www.targetscan.org/cgi-bin/targetscan/vert_70/targetscan.cgi?mirg=hsa-miR-639
